Organism: Rattus norvegicus
Source: Gene Ontology annotations
Aspect: biological process
Evidence codes: IBA biological aspect of ancestor; IEA electronic annotation; ISO sequence orthology; ISS sequence or structural similarity

Genes annotated directly (9):
- Tlr2 (toll-like receptor 2): acts upstream of or within, ISO
- Reg3g (regenerating family member 3 gamma): involved in, ISS; IEA; ISO
- Tlr4 (toll-like receptor 4): involved in, IBA; ISO
- Tlr6 (toll-like receptor 6): involved in, IEA; ISO
- Tlr9 (toll-like receptor 9): involved in, IEA; ISO
- Hmgb1 (high mobility group box 1): involved in, ISO
- Myd88 (MYD88, innate immune signal transduction adaptor): acts upstream of or within, ISO | involved in, IEA
- Tnip1 (TNFAIP3 interacting protein 1): involved in, ISO
- Hspd1 (heat shock protein family D (Hsp60) member 1): involved in, ISO

Further genes annotated to more specific terms (1):
Lrrfip2

GO term: MyD88-dependent toll-like receptor signaling pathway
A toll-like receptor signaling pathway in which the MyD88 adaptor molecule mediates transduction of the signal. Toll-like receptors directly bind pattern motifs from a variety of microbial sources to initiate an innate immune response.
Identifier: GO:0002755
Synonyms: MyD88-dependent TLR signaling pathway; MyD88-dependent toll-like receptor signalling pathway
Parent terms: is a toll-like receptor signaling pathway
Child terms with annotated genes: MyD88-dependent toll-like receptor 4 signaling pathway (1)
